# RP11-425M5.5

Organism: Homo sapiens
Source: miEAA, NPInter mature

microRNAs (8):
hsa-miR-490-3p, hsa-miR-613, hsa-miR-4644, hsa-miR-423-5p, hsa-miR-455-3p, hsa-miR-874-3p, hsa-miR-149-3p, hsa-miR-140-3p
